Organism: Mus musculus
Source: Gene Ontology annotations
Aspect: cellular component
Evidence codes: IDA direct assay; IEA electronic annotation; ISO sequence orthology

Genes annotated directly (5):
- Nlrp5 (NLR family, pyrin domain containing 5): is active in, IDA PMID:37922900; ISO
- Padi6 (peptidyl arginine deiminase, type VI): is active in, IDA PMID:18599511; IDA PMID:21147087; IDA PMID:27929740; IDA PMID:37922900; 2 more | located in, IEA
- Ooep (oocyte expressed protein): is active in, IDA PMID:37922900
- Tle6 (transducin-like enhancer of split 6): is active in, IDA PMID:37922900; ISO | located in, IEA
- Khdc3 (KH domain containing 3, subcortical maternal complex member): is active in, IDA PMID:37922900

GO term: cytoplasmic lattice
Fibrous structures of the mammalian ooplasm that store ribosomes and maternal proteins in insoluble form to prevent their degradation, activation and nuclear transfer.
Identifier: GO:0140095
Parent terms: is a intracellular membraneless organelle; part of ooplasm
